Organism: Rattus norvegicus
Source: miEAA, GO Annotations mature

microRNAs (40):
rno-miR-210-3p, rno-miR-107-3p, rno-miR-495, rno-miR-350, rno-miR-410-3p, rno-miR-19b-3p, rno-miR-30d-5p, rno-miR-181c-5p, rno-miR-27b-3p, rno-miR-150-5p, rno-miR-17-5p, rno-miR-138-5p, rno-miR-132-3p, rno-miR-322-5p, rno-miR-339-5p, rno-miR-133a-3p, rno-miR-140-5p, rno-miR-31a-5p, rno-miR-149-5p, rno-miR-106b-5p, rno-miR-21-5p, rno-miR-101a-3p, rno-miR-208a-3p, rno-miR-145-5p, rno-miR-1b,
rno-miR-29b-3p, rno-miR-200a-3p, rno-miR-199a-5p, rno-miR-377-3p, rno-miR-126a-3p, rno-miR-1-3p, rno-miR-19a-3p, rno-miR-193a-5p, rno-miR-221-3p, rno-miR-128-3p, rno-miR-21-3p, rno-miR-103-3p, rno-miR-29a-3p, rno-miR-27a-3p, rno-miR-222-3p

microRNA set: mRNA base-pairing translational repressor activity (GO:1903231)
